# leflunomide

Organism: Homo sapiens
Source: DSigDB
Evidence: PubChem bioassay activity

Targets (18):
- AHR (aryl hydrocarbon receptor): AhR Potency (uM) 1.01235 uM; Potency 1.1359 uM; AhR Potency (uM) 6.60073 uM; Potency 21.6899 uM
- ATAD5 (ATPase family AAA domain containing 5): Potency 2.0588 uM
- CASP3 (caspase 3)
- CYP1A2 (cytochrome P450 family 1 subfamily A member 2)
- CYP3A4 (cytochrome P450 family 3 subfamily A member 4): Potency 0.631 uM; Potency 5.0119 uM
- DRD1 (dopamine receptor D1)
- DRD2 (dopamine receptor D2)
- HSPB1 (heat shock protein family B (small) member 1): Ratio Potency (uM) 19.4938 uM
- HTT (huntingtin): Potency 0.3162 uM
- MMP14 (matrix metallopeptidase 14): EC50 5.65 uM
- NFE2L2 (NFE2 like bZIP transcription factor 2): Ratio Potency (uM) 20.4766 uM; Potency 30.6379 uM
- NR0B1 (nuclear receptor subfamily 0 group B member 1)
- RAB9A (RAB9A, member RAS oncogene family): Potency 1.4125 uM
- SENP6 (SUMO specific peptidase 6)
- SENP7 (SUMO specific peptidase 7)
- SENP8 (SUMO peptidase family member, NEDD8 specific)
- SMN2 (survival of motor neuron 2, centromeric): Potency 7.0795 uM; Potency 11.2202 uM; Potency 14.1254 uM; Potency 15.8489 uM
- TDP1 (tyrosyl-DNA phosphodiesterase 1): Potency 1.0137 uM; Potency 4.6109 uM; Potency 7.3078 uM; Potency 9.2 uM
